Gene list: tspan12
Species: Homo sapiens
Database: Harmonizome dataset GeneRIF Biological Term Annotations
Description: tetraspanin 12. The protein encoded by this gene is a member of the transmembrane 4 superfamily, also known as the tetraspanin family. Most of these members are cell-surface proteins that are characterized by the presence of four hydrophobic domains. The proteins mediate signal transduction events that play a role in the regulation of cell development, activation, growth and motility. [provided by RefSeq, Jul 2008] (NCBI Entrez Gene Database, 23554)
Set type: biological term
Association: gene-biological term associations from literature-supported statements describing functions of genes
Measurement: association by literature curation

Genes (3):
- MMP14 (matrix metallopeptidase 14)
- ADAM10 (ADAM metallopeptidase domain 10)
- TSPAN12 (tetraspanin 12)
